Organism: Homo sapiens
Source: DisGeNET, all sources
Class: Congenital Abnormality

Score 0.3 or more (1):
- HOXD13 (homeobox D13)

Score below 0.1, mostly text-mined (7):
CRP ELK3 EPHB1 HOXA1 IL13 SLC6A2 TWIST1

Disease: BRACHYDACTYLY, TYPE D
UMLS: C0220664
